nephric duct of female
Mus musculus, Alliance of Genome Resources curated wild-type expression

The nephric duct of female (nd) (syn: mesonephric duct of female, Wolffian duct of female) (TS:20-TS:24). Paired epithelial ducts which develop early in development in the cranial/anterior intermediate mesoderm and extend caudally down the rostro-caudal axis of the embryo to terminate at the urogenital sinus/pelvic urethra. Part of the reproductive system from TS:20. Develops from the nephric duct (TS:19), and is located in mesonephros (anterior) and then at its caudal end (posterior), connects to the dorsal, anterior urogenital sinus (caudal urogenital sinus) at the urogenital sinus ridge. Marked by Cdh1, Pax2 (also seen in the paramesonephric duct) and Hoxb7 (specific to the nephric duct). From TS:20-24, is comprised of epithelium of nephric duct of female and mesenchyme of nephric duct of female (the mesenchyme surrounding the epithelial duct). In females, the nephric duct degenerates in a rostral to caudal wave beginning at TS:22 and complete by TS:25, with only remnants seen at TS:24.

Identifier: EMAPA:35590
Parent terms: is a nephric duct; part of female reproductive system
Child terms with annotated genes: nephric duct of female, mesonephric portion (67); nephric duct of female, rest of (60); epithelium of nephric duct of female (5); mesenchyme of nephric duct of female (29)
Aspect: anatomical structure

Genes expressed here (51):
- Ddit4 (DNA-damage-inducible transcript 4): (TS21, RNA in situ) PMID:22797524
- Cyp11a1 (cytochrome P450, family 11, subfamily a, polypeptide 1): (TS22, RT-PCR) PMID:15533830; (TS21, RT-PCR) PMID:15533830
- Cdh3 (cadherin 3): (TS22, immunohistochemistry) PMID:8955792
- Fgfr2 (fibroblast growth factor receptor 2): (TS22, RT-PCR) PMID:15533830; (TS21, RT-PCR) PMID:15533830
- Fgf9 (fibroblast growth factor 9): (TS21, RT-PCR) PMID:15533830; (TS22, RT-PCR) PMID:15533830
- Gata4 (GATA binding protein 4): (TS22, RT-PCR) PMID:15533830; (TS21, RT-PCR) PMID:15533830
- Ren1 (renin 1 structural): (TS22, RT-PCR) PMID:15533830; (TS21, RT-PCR) PMID:15533830
- Prokr2 (prokineticin receptor 2): (TS21, RT-PCR) PMID:15533830; (TS22, RT-PCR) PMID:15533830
- Lhx9 (LIM homeobox protein 9): (TS22, RT-PCR) PMID:15533830; (TS21, RT-PCR) PMID:15533830
- Qki (quaking, KH domain containing RNA binding): (TS22, RT-PCR) PMID:15533830; (TS21, RT-PCR) PMID:15533830
- Pax2 (paired box 2): (TS23, immunohistochemistry) PMID:17435047; (TS21, immunohistochemistry) PMID:29100091; 2 more
- Emx2 (empty spiracles homeobox 2): (TS22, RT-PCR) PMID:15533830; (TS21, RNA in situ) PMID:9453363; 1 more
- Vnn1 (vanin 1): (TS21, RT-PCR) PMID:15533830; (TS22, RT-PCR) PMID:15533830
- Adamts19 (ADAM metallopeptidase with thrombospondin type 1 motif 19): (TS22, RT-PCR) PMID:15533830; (TS21, RT-PCR) PMID:15533830
- Wt1 (WT1 transcription factor): (TS21, RT-PCR) PMID:15533830; (TS22, RT-PCR) PMID:15533830
- Cbln4 (cerebellin 4 precursor protein): (TS22, RT-PCR) PMID:15533830; (TS21, RT-PCR) PMID:15533830
- Cdh1 (cadherin 1): (TS21, immunohistochemistry) PMID:17467685
- Ror2 (receptor tyrosine kinase-like orphan receptor 2): (TS21, RNA in situ) PMID:24753105; (TS20, RNA in situ) PMID:24753105
- Mc2r (melanocortin 2 receptor): (TS21, RT-PCR) PMID:15533830; (TS22, RT-PCR) PMID:15533830
- Dtna (dystrobrevin alpha): (TS21, RT-PCR) PMID:15533830; (TS22, RT-PCR) PMID:15533830
- Scarb1 (scavenger receptor class B, member 1): (TS21, RT-PCR) PMID:15533830; (TS22, RT-PCR) PMID:15533830
- Ngfr (nerve growth factor receptor (TNFR superfamily, member 16)): (TS21, RT-PCR) PMID:15533830; (TS22, RT-PCR) PMID:15533830
- Nr0b1 (nuclear receptor subfamily 0, group B, member 1): (TS21, RT-PCR) PMID:15533830; (TS22, RT-PCR) PMID:15533830
- Nr5a1 (nuclear receptor subfamily 5, group A, member 1): (TS22, RT-PCR) PMID:15533830; (TS21, RT-PCR) PMID:15533830
- Hhip (Hedgehog-interacting protein): (TS22, RT-PCR) PMID:15533830; (TS21, RT-PCR) PMID:15533830
- Krt8 (keratin 8): (TS23, immunohistochemistry) PMID:31300484; (TS21, immunohistochemistry) PMID:17467685
- Ptgds (prostaglandin D2 synthase (brain)): (TS21, RT-PCR) PMID:15533830; (TS22, RT-PCR) PMID:15533830
- Star (steroidogenic acute regulatory protein): (TS22, RT-PCR) PMID:15533830; (TS21, RT-PCR) PMID:15533830
- Tcf21 (transcription factor 21): (TS22, RT-PCR) PMID:15533830; (TS21, RT-PCR) PMID:15533830
- Zfpm2 (zinc finger protein, multitype 2): (TS21, RT-PCR) PMID:15533830; (TS22, RT-PCR) PMID:15533830
- Pdgfa (platelet derived growth factor, alpha): (TS22, RT-PCR) PMID:15533830; (TS21, RT-PCR) PMID:15533830
- Wnt5a (WNT family member 5A): (TS21, RT-PCR) PMID:15533830; (TS22, RT-PCR) PMID:15533830
- Cdh11 (cadherin 11): (TS21, RT-PCR) PMID:15533830; (TS22, RT-PCR) PMID:15533830
- Mro (maestro): (TS22, RT-PCR) PMID:15533830; (TS21, RT-PCR) PMID:15533830
- Col2a1 (collagen, type II, alpha 1): (TS22, RT-PCR) PMID:15533830; (TS21, RT-PCR) PMID:15533830
- Sox9 (SRY (sex determining region Y)-box 9): (TS22, RT-PCR) PMID:15533830; (TS21, RT-PCR) PMID:15533830
- Serpine2 (serine (or cysteine) peptidase inhibitor, clade E, member 2): (TS22, RT-PCR) PMID:15533830; (TS21, RT-PCR) PMID:15533830
- Defb19 (defensin beta 19): (TS21, RT-PCR) PMID:15533830; (TS22, RT-PCR) PMID:15533830
- Aard (alanine and arginine rich domain containing protein): (TS21, RT-PCR) PMID:15533830; (TS22, RT-PCR) PMID:15533830
- Col6a1 (collagen, type VI, alpha 1): (TS20, RNA in situ) PMID:17452023
- Tbx2 (T-box 2): (TS21, RNA in situ) PMID:22223620
- Gata2 (GATA binding protein 2): (TS21, RT-PCR) PMID:15533830; (TS22, RT-PCR) PMID:15533830
- Bmp2 (bone morphogenetic protein 2): (TS21, RT-PCR) PMID:15533830; (TS22, RT-PCR) PMID:15533830
- Pax8 (paired box 8): (TS21, immunohistochemistry) PMID:33795229
- Fst (follistatin): (TS22, RT-PCR) PMID:15533830; (TS21, RT-PCR) PMID:15533830
- Sostdc1 (sclerostin domain containing 1): (TS22, RT-PCR) PMID:15533830; (TS21, RT-PCR) PMID:15533830
- Pdgfra (platelet derived growth factor receptor, alpha polypeptide): (TS21, RT-PCR) PMID:15533830; (TS22, RT-PCR) PMID:15533830
- Tbx3 (T-box 3): (TS21, RNA in situ) PMID:22223620
- Anxa11 (annexin A11): (TS20, RNA in situ) PMID:16127703
- Hsd3b1 (hydroxy-delta-5-steroid dehydrogenase, 3 beta- and steroid delta-isomerase 1): (TS22, RT-PCR) PMID:15533830; (TS21, RT-PCR) PMID:15533830
- Col9a3 (collagen, type IX, alpha 3): (TS22, RT-PCR) PMID:15533830; (TS21, RT-PCR) PMID:15533830

Further genes annotated to more specific terms (87):
Hoxa10, Osr2, Mpzl2, Aldh1a2, Kpna2, Enc1, Egfl6, Meg3, Ptch1, Lamb1, Enpep, Bambi, Prickle2, Tjp3, Cthrc1, Gli1, Ackr3, Fbn2, Igfbp2, Clp1, Greb1, Rel, Meis1, Col5a2, Sema5a,
Tcn2, Lgals1, Macrod2, Prdm1, Mbtps1, Col23a1, Mfap4, S1pr3, Col6a3, Tdrkh, Elfn1, Cd24a, Ywhab, Myl9, Col3a1, Ace2, Rbp1, Tgfbi, Hoxb8, Synpo, Lef1, Nr2f2, Tshz3, C1qa, Ofd1,
Wnt7b, Dkk1, Col9a1, Lix1l, Shh, C4b, Col18a1, Scnn1b, Elf3, Emilin1, Esr1, Efna1, Cdkn1a, Mup11, Spint2, Pid1, Tmem147, Mybpc1, Aff3, Apcdd1, Itga4, Olfml3, Tgm5, Tgfbr1, Ltbp1,
Rhoa, Slc3a1, Nfib, Nphp1, Pcnt, Psd2, Lhx1, Pbx2, Lama1, Smoc2, Ddr2, Gng2
